Organism: Arabidopsis thaliana
Source: Gene Ontology annotations
Aspect: biological process
Evidence codes: IDA direct assay; IMP mutant phenotype

Genes annotated directly (5):
- CRT1 (compromized recognition of TCV 1): involved in, IMP PMID:18191794
- MPB2C (movement protein binding protein 2C): involved in, IMP PMID:19074626
- RPP8 (Disease resistance protein (CC-NBS-LRR class) family): involved in, IDA PMID:22072959
- SAG101 (senescence-associated gene 101): involved in, IMP PMID:22072959
- TIP (TCV-interacting protein): involved in, IDA PMID:11041886; IMP PMID:18785827; IMP PMID:24418554

GO term: positive regulation of defense response to virus by host
Any host process that results in the promotion of antiviral immune response mechanisms, thereby limiting viral replication.
Identifier: GO:0002230
Synonyms: positive regulation of antiviral response by host; up regulation of antiviral response by host; up-regulation of antiviral response by host; upregulation of antiviral response by host
Parent terms: is a regulation of defense response to virus by host
